# intestinal villus

Organism: Danio rerio
Source: Alliance of Genome Resources curated wild-type expression
Aspect: zebrafish anatomy

The entire digestive tract is lined by well developed villi, which are longest in the intestinal bulb and decrease progressively in size towards the caudal end of the intestine.

Genes expressed here (3):
- cdx1b (caudal type homeobox 1 b): (Adult, RNA in situ) PMID:18804112
- sox9b (SRY-box transcription factor 9b): (Adult, RNA in situ) PMID:20921418
- tcf7l2 (transcription factor 7 like 2): (Adult, RNA in situ) PMID:20921418

Identifier: ZFA:0005125
Synonyms: intestinal villi
Parent terms: is a anatomical entity; is a portion of tissue; part of intestinal epithelium
